# Post Traumatic Osteoarthritis

Organism: Homo sapiens
Source: Harmonizome dataset DisGeNET Gene-Disease Associations
Set type: disease
Association: gene-disease associations curated from genetic association studies
Measurement: genetic association by data aggregation from genome-wide association and other genetic association studies

Genes (22):
IL1B, PIK3CD, DOT1L, HMGB1, RUNX2, IL1RN, JAG1, NOX4, TNF, GREM1, ACLY, PIK3CA, PRG4, PIK3CB, PIK3CG, MMP13, LXN, FGF18, ELF3, AGER, MOK, IL6

Link: https://www.disgenet.org/browser/0/1/0/C2894027
